# Complex I Biogenesis R-HSA-6799198

Organism: Homo sapiens
Source: Enrichr library Reactome 2022
Set type: genes taking part in a curated pathway
Resource: https://reactome.org/download-data

Genes (51):
- ACAD9 (acyl-CoA dehydrogenase family member 9)
- COA1 (cytochrome c oxidase assembly factor 1)
- ECSIT (ECSIT signaling integrator)
- NDUFA1 (NADH:ubiquinone oxidoreductase subunit A1)
- NDUFA10 (NADH:ubiquinone oxidoreductase subunit A10)
- NDUFA11 (NADH:ubiquinone oxidoreductase subunit A11)
- NDUFA12 (NADH:ubiquinone oxidoreductase subunit A12)
- NDUFA13 (NADH:ubiquinone oxidoreductase subunit A13)
- NDUFA2 (NADH:ubiquinone oxidoreductase subunit A2)
- NDUFA3 (NADH:ubiquinone oxidoreductase subunit A3)
- NDUFA5 (NADH:ubiquinone oxidoreductase subunit A5)
- NDUFA6 (NADH:ubiquinone oxidoreductase subunit A6)
- NDUFA7 (NADH:ubiquinone oxidoreductase subunit A7)
- NDUFA8 (NADH:ubiquinone oxidoreductase subunit A8)
- NDUFA9 (NADH:ubiquinone oxidoreductase subunit A9)
- NDUFAB1 (NADH:ubiquinone oxidoreductase subunit AB1)
- NDUFAF1 (NADH:ubiquinone oxidoreductase complex assembly factor 1)
- NDUFAF2 (NADH:ubiquinone oxidoreductase complex assembly factor 2)
- NDUFAF3 (NADH:ubiquinone oxidoreductase complex assembly factor 3)
- NDUFAF4 (NADH:ubiquinone oxidoreductase complex assembly factor 4)
- NDUFAF5 (NADH:ubiquinone oxidoreductase complex assembly factor 5)
- NDUFAF6 (NADH:ubiquinone oxidoreductase complex assembly factor 6)
- NDUFAF7 (NADH:ubiquinone oxidoreductase complex assembly factor 7)
- NDUFB1 (NADH:ubiquinone oxidoreductase subunit B1)
- NDUFB10 (NADH:ubiquinone oxidoreductase subunit B10)
- NDUFB11 (NADH:ubiquinone oxidoreductase subunit B11)
- NDUFB2 (NADH:ubiquinone oxidoreductase subunit B2)
- NDUFB3 (NADH:ubiquinone oxidoreductase subunit B3)
- NDUFB4 (NADH:ubiquinone oxidoreductase subunit B4)
- NDUFB5 (NADH:ubiquinone oxidoreductase subunit B5)
- NDUFB6 (NADH:ubiquinone oxidoreductase subunit B6)
- NDUFB7 (NADH:ubiquinone oxidoreductase subunit B7)
- NDUFB8 (NADH:ubiquinone oxidoreductase subunit B8)
- NDUFB9 (NADH:ubiquinone oxidoreductase subunit B9)
- NDUFC1 (NADH:ubiquinone oxidoreductase subunit C1)
- NDUFC2 (NADH:ubiquinone oxidoreductase subunit C2)
- NDUFS1 (NADH:ubiquinone oxidoreductase core subunit S1)
- NDUFS2 (NADH:ubiquinone oxidoreductase core subunit S2)
- NDUFS3 (NADH:ubiquinone oxidoreductase core subunit S3)
- NDUFS4 (NADH:ubiquinone oxidoreductase subunit S4)
- NDUFS5 (NADH:ubiquinone oxidoreductase subunit S5)
- NDUFS6 (NADH:ubiquinone oxidoreductase subunit S6)
- NDUFS7 (NADH:ubiquinone oxidoreductase core subunit S7)
- NDUFS8 (NADH:ubiquinone oxidoreductase core subunit S8)
- NDUFV1 (NADH:ubiquinone oxidoreductase core subunit V1)
- NDUFV2 (NADH:ubiquinone oxidoreductase core subunit V2)
- NDUFV3 (NADH:ubiquinone oxidoreductase subunit V3)
- NUBPL (NUBP iron-sulfur cluster assembly factor, mitochondrial)
- TIMMDC1 (translocase of inner mitochondrial membrane domain containing 1)
- TMEM126B (transmembrane protein 126B)
- TMEM186 (transmembrane protein 186)
